Organism: Homo sapiens
Source: Enrichr library Jensen COMPARTMENTS
Set type: proteins located in a subcellular compartment
Resource: http://compartments.jensenlab.org/

Genes (29):
- LAX1 (lymphocyte transmembrane adaptor 1)
- FRS2 (fibroblast growth factor receptor substrate 2)
- DNM2 (dynamin 2)
- 18S
- PAX9 (paired box 9)
- NOTCH1 (notch receptor 1)
- LARS1 (leucyl-tRNA synthetase 1)
- GTPBP1 (GTP binding protein 1)
- GP2 (glycoprotein 2)
- ACAN (aggrecan)
- B4GALT5 (beta-1,4-galactosyltransferase 5)
- SACM1L (SAC1 like phosphatidylinositide phosphatase)
- SNRPA (small nuclear ribonucleoprotein polypeptide A)
- HMX1 (H6 family homeobox 1)
- MSX1 (msh homeobox 1)
- 28S
- DLX1 (distal-less homeobox 1)
- SRI (sorcin)
- DCX (doublecortin)
- DLX2 (distal-less homeobox 2)
- NT5M (5',3'-nucleotidase, mitochondrial)
- CALM2 (calmodulin 2)
- CALM1 (calmodulin 1)
- DYNLL1 (dynein light chain LC8-type 1)
- PITX2 (paired like homeodomain 2)
- ISM2 (isthmin 2)
- SASS6 (SAS-6 centriolar assembly protein)
- TPPP (tubulin polymerization promoting protein)
- SSNA1 (SS nuclear autoantigen 1)

Gene set: Conoid
